N-Acylsphingosine
Homo sapiens, Harmonizome dataset MW Enzyme Metabolite Associations

Link: https://www.kegg.jp/entry/C00195
Set type: metabolite
Association: protein-metabolite associations from low-throughput or high-throughput metabolomics studies
Measurement: association by data aggregation

Genes (29):
CERS5, CERK, GBA2, ACER2, ASAH1, PLPP3, ENPP7, SMPD1, CERS2, SMPD3, SGMS1, GDF1, SGPP2, ASAH2, PLPP1, DEGS1, DEGS2, UGT8, UGCG, CERS3, ACER1, CERS6, GALC, SGMS2, PLPP2,
SGPP1, SMPD4, SMPD2, GBA1
